NKX3-1 (NK3 homeobox 1)
Homo sapiens, ChEA3 tissue library, urinary

Content: genes co-expressed with the factor in samples of this tissue

Co-expressed genes (300):
INHBA, MEDAG, MAMLD1, RP11-872D17.8, CMA1, ATP5MFP6, GPR68, SERTAD2, IL1B, PLAUR, RPL7P32, ETS1, LIPN, CTD-2010I16.1, LRRC8C, PTGS2, OR7E115P, THAP2, MMP19, HIVEP2, IL2RA, ACOD1, RP11-792A8.3, OR5B21, CTC-788C1.2,
PRG4, GS1-124K5.12, AQP9, MXD1, RP11-247I13.6, LHFPL2, TRBV29OR9-2, GS1-115G20.2, CSGALNACT2, GEM, RP11-62J1.3, CBL, MTND5P2, HIVEP1, CTC-287O8.1, PDE4B, IL6, RP4-756H11.5, FAM180A, SDCBPP1, NFKB1, PLET1, FICD, CTD-2370N5.3, AC092580.2,
MRPL53P1, SSXP10, STC1, MTND2P7, TNFAIP6, CFAP161, CTD-2262B20.1, SUMO4, PANX1, TIMP1, RAB7A, KLF3P1, MTRNR2L2, MCEMP1, ELL2, STX11, RP11-367H5.8, RP3-425C14.6, ADGRE3, RP11-417N10.5, CTD-2017C7.3, RP11-571F15.2, GPRC5A, CSF3, YWHAQP6,
PMP22, RP11-170L3.4, TRGV7, RP11-155N3.4, CPA3, AC004824.1, AC004824.2, CCR3, CD55, PILRA, RP11-413E1.2, ABCA1, RP11-34E5.4, SELE, LLNLR-271C9.1, TNFAIP3, CST7, DPEP3, GZMB, CXorf65, LGALS12, TRAV24, IGHV3-29, MTCO3P8, SLC12A6,
SH3BGRL3, CTSG, RP3-522P13.2, P2RY10, SEC24A, UTS2, MBOAT4, TNIP3, IL7R, OR52P1, TRAJ20, RP4-742C19.12, RPS16P5, TRBVB, TRAV22, ITGAX, TRGV10, RP11-558F24.2, RP11-700E23.3, DDI1, LL22NC03-48A11.14, PRDM1, TRGV5P, OR2G3, GNLY,
RP11-603B13.1, GS1-69O6.1, RP11-397E7.1, TRBV6-3, PGBD4P1, AC024937.2, ASS1P12, PPTC7, RP11-548N1.1, RP11-116B19.2, OR5A1, AC090154.1, OR5B12, GLUD1P4, RIPK2, CASKP1, PYHIN5P, RP11-388E23.4, RP11-214K3.5, PGAM4P1, RP11-1113L8.6, SHLD2P2, RP11-56H16.1, SLAMF1, RP4-738P11.4,
OGFOD1P1, MMP8, NPBWR2, RP1-281H8.3, ALG3P1, CHST11, RPL5P31, OR5AR1, OR52P2P, ZSWIM6, BRAP, TRAJ36, RFX8, RPS2P24, MTCO3P24, IGHV6-1, RP11-295P22.4, RP11-44K6.5, MTND4LP11, AC079199.2, ELK3, RPL31P7, STAM, IL24, HNRNPA1P29,
TREML5P, TRAV35, ARCN1, TRBV6-2, PRSS33, RPL38P1, TRAV20, RP11-132E11.4, RP11-627K11.3, CACNG1, GAPDHP21, TRBV7-9, RP11-697H9.5, ERN1, SNX9, ASAP1, ICAM1, HSPE1P28, RP4-612B18.3, ZNF519P4, STARP1, OR4A8, MTCYBP13, RP11-176H8.3, SERPINB9,
NDUFB4P10, FZD10, TRBV25-1, CXCL5, TRAJ50, RP11-893G17.4, TRGVB, AC019206.1, IL1RN, TAB2, STK10, RP11-640N20.5, AC108463.2, OR1J1, TRBV6-1, BHLHE40, USB1, RP5-1042K10.12, AC128677.3, KRTAP8-1, TRAJ49, CSNK2A2, CCL3, IGKV3D-7, H2AZP6,
ERI1, AC011742.3, SLC43A3, AC103563.2, MAP3K8, ATP6V1G1P6, KIR2DL4, ACTN4P2, CTD-2302E22.5, RASD2, TRBJ2-7, LCP1, RPL31P56, OR51R1P, GPR84, RP11-163O19.16, RP11-3K24.3, NFATC2, SYTL3, CTD-2036J7.1, RP11-392A14.9, KLHL10, RP11-481K16.2, KLRB1, TIMM9P1,
IL10, XXBAC-B476C20.11, MTND5P17, MTRNR2L6, IGHV3-76, LRRC10B, IL2RG, PIK3R5, MTF1, NFIL3, TRGJP1, GAPT, ADGRG3, RPS2P44, RP5-1174J21.2, THAP1, CHSY1, RPS12P27, RP11-286H14.1, NIPA2, LPXN, RP11-224O19.4, RP11-720N19.1, RP11-667K14.8, PABPC1P3,
OR5AU1, LIF, MTND4P1, CYP2F2P, JARID2, CCL3L3, RP11-390F4.2, CD44, ZBTB6, ELF1, AC131263.1, CCL20, AC006116.13, TPSD1, TRAJ2, RMC1, TRDJ3, RP11-190C22.1, OTUD4, RP11-173E2.1, OR5BB1P, CSTF1, NGF, IKZF5, WIPF1
